Adipose-L1-Mesothelial
Homo sapiens, Enrichr library Azimuth 2023

Set type: marker genes of a cell type
Resource: https://azimuth.hubmapconsortium.org/

Genes (9):
NALF1, LINC02360, PKHD1L1, PTPRQ, MSLN, AC005699.1, COL8A1, KCTD8, LSAMP
